Organism: Homo sapiens
Source: Harmonizome dataset GO Biological Process Annotations 2015
Set type: biological process

Genes (78):
GTF2H1, TNP1, SAP30, POLR1E, POLR1B, BAHD1, SAP130, EZH2, UBTF, POLR2F, DNMT1, TTF1, KMT2D, SAP30L, POLR1F, SAP18, POLR1G, DNMT3A, MTF2, SIRT5, TBP, POLR2K, TAF1A, SIRT1, DNMT3B,
POLR2H, MNAT1, SMARCA4, POLR1A, SUZ12, HDAC1, HAT1, AEBP2, GTF2H4, CCNH, SMARCA5, PHF19, HELLS, POLR1H, TNRC18, MECP2, HDAC5, TRIM27, POLR1D, ARID4B, MACROH2A1, PHF1, SAP30BP, MBD3, GTF2H3,
MACROH2A2, RRP8, TAF1B, SIRT2, RBBP4, EED, SPI1, JARID2, SUV39H1, POLR2L, RBBP7, SUDS3, CDK7, TAF1D, MBD2, SIRT4, TAF1C, CREBZF, BAZ2A, EPC1, POLR2E, UBR2, DOT1L, HDAC2, ERCC2,
POLR1C, ERCC3, SIN3A

Set: negative regulation of gene expression, epigenetic
Any epigenetic process that stops, prevents or reduces the rate of gene expression. (Gene Ontology, GO_0045814)
Link: http://amigo.geneontology.org/amigo/term/GO:0045814
